# Dystrobrevin complex

Organism: Homo sapiens
Source: Enrichr library Jensen COMPARTMENTS
Set type: proteins located in a subcellular compartment
Resource: http://compartments.jensenlab.org/

Genes (75):
ABLIM1 ACHE ADAM21 ADD2 ADRA1D AGRN APBA1 AQP4 AQP9 ARHGEF5 BLOC1S6 BRCC3 CMYA5 CNTN1 CTNNAL1 DAG1 DAOA DLG2 DLG3 DMD DNM2 DRP2 DTNA DTNB DTNBP1
DYTN EPHB1 FGF5 FKTN GLUL GNAO1 HMG20B HSA-MIR-27B-3P HSPG2 KCNJ10 KCNJ12 KIF5A KIF5B KIF5C LIN7A LIN7C LMNB1 MAGEE1 MAP2K3 MLC1 MUSK NDN NNMT NOLC1 NOS1
NSMCE3 PALS2 PLEC POMGNT1 PPFIA1 PPFIA3 PRKAR2B PRX RAPSN RIT2 SGCD SGCZ SNAPIN SNTA1 SNTB1 SNTB2 SNTG2 SSPN SYNC SYNM TAFAZZIN UBC USP9X UTRN VEZF1
